LAMB1 (Homo sapiens): relations recorded in curated interaction databases

LAMB1 interacts with ACHE (HPRD) [PMID 15474030]; ALCAM (BioGRID) [PMID 35271311]; ANGPT4 (BioGRID) [PMID 33961781]; ANGPTL4 (BioGRID) [PMID 33961781]; ANTXR2 (BioGRID) [PMID 11683410]; APBB1 (IntAct) [PMID 24284412]; ATXN7 (IntAct/BioGRID) [PMID 21078624]; ATXN7L2 (IntAct/BioGRID/HPRD) [PMID 16713569]; BCAM (IntAct/BioGRID) [PMID 28514442, 33961781]; BCAR1 (BioGRID) [PMID 33001583]; BTF3 (BioGRID) [PMID 33644029]; BTNL2 (BioGRID) [PMID 33961781]; C1orf54 (BioGRID) [PMID 33961781]; CACNA1A (IntAct/BioGRID) [PMID 21078624]; CALD1 (BioGRID) [PMID 35271311]; CALR3 (BioGRID) [PMID 34079125]; CALU (BioGRID) [PMID 34079125]; CCL3 (BioGRID) [PMID 33961781]; CD14 (BioGRID) [PMID 33961781]; CD48 (BioGRID) [PMID 33961781]; CD79A (IntAct/BioGRID) [PMID 32296183]; CD96 (BioGRID) [PMID 26186194]; CDHR2 (BioGRID) [PMID 33961781]; CEP43 (IntAct/BioGRID) [PMID 26496610]; CFC1 (BioGRID) [PMID 33961781].
LAMB1 interacts with CLEC11A (BioGRID) [PMID 33961781]; COL6A1 (HPRD) [PMID 10407855]; COLEC12 (IntAct/BioGRID) [PMID 28514442, 33961781]; CRLF1 (BioGRID) [PMID 33961781]; CRP (IntAct/BioGRID) [PMID 28514442, 33961781]; CTSL (BioGRID) [PMID 34709727]; CUL3 (BioGRID) [PMID 35563538]; DAG1 (IntAct) [PMID 30914516]; DCAF6 (BioGRID) [PMID 36688959]; DEFA1 (IntAct/BioGRID) [PMID 28514442, 33961781]; DEFA1B (IntAct/BioGRID) [PMID 28514442, 33961781]; DISC1 (IntAct) [PMID 31413325]; DNAJB12 (BioGRID) [PMID 33957083]; DNAJB9 (BioGRID) [PMID 33961781]; DNAJC10 (BioGRID) [PMID 33957083]; DNASE2B (BioGRID) [PMID 33961781]; DPY30 (BioGRID) [PMID 22939629]; DSC1 (BioGRID) [PMID 33961781]; DYRK1A (IntAct) [PMID 35914814]; ERBIN (BioGRID) [PMID 15123239]; ESR2 (IntAct) [PMID 21182203]; FAM9C (BioGRID) [PMID 33961781]; FANCD2 (BioGRID) [PMID 31180492]; FBXO2 (BioGRID) [PMID 33961781]; FBXO6 (IntAct/BioGRID) [PMID 22268729, 30833792, 32409323, 33961781].
LAMB1 interacts with FIBIN (BioGRID) [PMID 33961781]; GFI1B (IntAct/BioGRID/HPRD) [PMID 16713569]; GGH (BioGRID) [PMID 33961781]; GPR152 (IntAct/BioGRID) [PMID 32296183]; H2BC21 (BioGRID) [PMID 35271311]; HECW2 (BioGRID) [PMID 24163370]; HSPA5 (BioGRID) [PMID 33957083]; HSPD1 (BioGRID) [PMID 22939629]; IGFL3 (BioGRID) [PMID 33961781]; IKBIP (BioGRID) [PMID 33961781]; INSIG1 (BioGRID) [PMID 32322062]; INSIG2 (BioGRID) [PMID 32322062]; ITGA6 (HPRD) [PMID 7721947, 10671376, 11733063]; ITGB4 (HPRD) [PMID 7721947, 10671376, 11733063]; KARS1 (IntAct) [PMID 24983501]; KBTBD4 (BioGRID) [PMID 33417871]; KIF11 (IntAct/BioGRID) [PMID 26496610]; KRT17 (BioGRID) [PMID 29859926]; L1TD1 (IntAct) [PMID 25702638]; LAMA1 (HPRD) [PMID 9647658, 10964500]; LAMA2 (HPRD) [PMID 10225960]; LAMA5 (HPRD) [PMID 10671376]; LAMC1 (BioGRID/HPRD) [PMID 9647658, 10671376, 10964500, 17517882, 35831314]; LAMC3 (BioGRID/HPRD) [PMID 10225960, 33961781]; LGALS1 (BioGRID) [PMID 33961781].
LAMB1 interacts with LGALS3 (IntAct/BioGRID) [PMID 26186194, 28514442, 33961781]; LGALS7 (BioGRID) [PMID 33961781]; LGALS7B (BioGRID) [PMID 33961781]; LGALS9 (IntAct/BioGRID) [PMID 26186194, 28514442, 33961781]; LMNA (BioGRID) [PMID 24623722]; LRRC59 (BioGRID) [PMID 34079125]; LY86 (BioGRID) [PMID 33961781]; LYPD1 (BioGRID) [PMID 33961781]; LYZL2 (IntAct/BioGRID) [PMID 28514442, 33961781]; MANEA (BioGRID) [PMID 33961781]; MKRN2 (BioGRID) [PMID 32460013]; NID1 (HPRD) [PMID 9647658]; NID2 (BioGRID) [PMID 33961781]; NQO1 (BioGRID) [PMID 22939629]; NTF3 (BioGRID) [PMID 26186194, 33961781]; NTMT1 (BioGRID) [PMID 35831314]; NTRK1 (BioGRID) [PMID 25921289]; OBSL1 (BioGRID) [PMID 31343991]; OGN (BioGRID) [PMID 26186194]; OS9 (IntAct/BioGRID) [PMID 28514442, 33961781]; PA2G4 (BioGRID) [PMID 19037095]; PCDHB7 (BioGRID) [PMID 33961781]; PDGFA (BioGRID) [PMID 33961781]; PDGFRA (BioGRID) [PMID 33961781]; PDIA3 (IntAct/BioGRID) [PMID 17170699].
LAMB1 interacts with PDIA4 (BioGRID) [PMID 34079125]; PIGT (BioGRID) [PMID 33961781]; POLR2E (BioGRID) [PMID 22863883]; PRKN (BioGRID) [PMID 35256949]; PSG3 (BioGRID) [PMID 33961781]; PSG8 (IntAct/BioGRID) [PMID 28514442, 33961781]; PSMC5 (BioGRID) [PMID 15604093]; PSMD5 (BioGRID) [PMID 26344197]; PTGDS (BioGRID) [PMID 33961781]; PTPRF (HPRD) [PMID 9647658]; PTPRK (IntAct/BioGRID) [PMID 26186194, 28514442, 33961781]; PTPRO (BioGRID) [PMID 28675297]; PYHIN1 (IntAct/BioGRID) [PMID 25665578, 28077445]; SCARB2 (IntAct/BioGRID) [PMID 30833792]; SDF2L1 (BioGRID) [PMID 33961781]; SEC61B (BioGRID) [PMID 34079125]; SEPTIN12 (IntAct) [PMID 25775403]; SERPINA12 (IntAct/BioGRID) [PMID 28514442, 33961781]; SLURP1 (BioGRID) [PMID 33961781]; SSRP1 (BioGRID) [PMID 35271311]; ST14 (BioGRID) [PMID 33961781]; SYNE3 (BioGRID) [PMID 34079125]; TAF1 (BioGRID) [PMID 31753913]; TFPT (BioGRID) [PMID 33961781]; TGFB1 (IntAct/BioGRID) [PMID 20936779, 27684187].
LAMB1 interacts with TGOLN2 (BioGRID) [PMID 35696571]; TMEM106B (BioGRID) [PMID 33545068]; TMEM126A (BioGRID) [PMID 33961781]; TMEM25 (BioGRID) [PMID 26186194]; TRIM67 (BioGRID) [PMID 36215168]; TSHR (BioGRID) [PMID 33961781]; UBC (BioGRID) [PMID 8702753]; UBQLN1 (IntAct/BioGRID) [PMID 32296183]; VAPA (BioGRID) [PMID 34079125]; VIRMA (BioGRID) [PMID 29507755]; WASHC4 (BioGRID) [PMID 22863883]; WDR25 (BioGRID) [PMID 33961781]; WDR76 (BioGRID) [PMID 31353912]; XPO1 (BioGRID) [PMID 35271311]; ZRANB1 (BioGRID) [PMID 35944360].
LAMB1 is in a complex with ITGA6 (CORUM) [PMID 10671376]; ITGB4 (CORUM) [PMID 10671376]; LAMA1 (IntAct) [PMID 14681455, 17453709]; LAMA2 (IntAct) [PMID 14681455, 17453709]; LAMA3 (IntAct) [PMID 14681455, 17453709]; LAMA4 (IntAct) [PMID 14681455, 17453709]; LAMA5 (IntAct/CORUM) [PMID 10671376, 14681455, 17453709]; LAMC1 (IntAct/CORUM) [PMID 10671376, 14681455, 17453709]; LAMC3 (IntAct) [PMID 14681455, 17453709].